Organism: Macaca mulatta
Source: Gene Ontology annotations
Aspect: molecular function
Evidence codes: IEA electronic annotation

Genes annotated directly (1):
- SLC6A2 (solute carrier family 6 member 2): enables, IEA

GO term: neurotransmitter:sodium symporter activity
Enables the transfer of a solute or solutes from one side of a membrane to the other according to the reaction: neurotransmitter(out) + Na+(out) = neurotransmitter(in) + Na+(in).
Identifier: GO:0005328
Synonyms: sodium/neurotransmitter symporter activity
Parent terms: is a neurotransmitter transmembrane transporter activity; is a solute:sodium symporter activity
